microRNA set: NONHSAG050900
Species: Homo sapiens
Database: miEAA, NPInter mature

microRNAs (14):
- hsa-miR-103a-2-5p
- hsa-miR-149-3p
- hsa-miR-15b-5p
- hsa-miR-16-1-3p
- hsa-miR-195-3p
- hsa-miR-211-3p
- hsa-miR-212-5p
- hsa-miR-214-5p
- hsa-miR-328-3p
- hsa-miR-424-5p
- hsa-miR-497-3p
- hsa-miR-503-3p
- hsa-miR-670-5p
- hsa-miR-6893-3p
